Organism: Homo sapiens
Source: miEAA, MNDR precursor

microRNAs (28):
- hsa-mir-1180
- hsa-mir-1236
- hsa-mir-1247
- hsa-mir-1287
- hsa-mir-141
- hsa-mir-15a
- hsa-mir-192
- hsa-mir-200c
- hsa-mir-21
- hsa-mir-215
- hsa-mir-23b
- hsa-mir-27a
- hsa-mir-381
- hsa-mir-511
- hsa-mir-545
- hsa-mir-582
- hsa-mir-589
- hsa-mir-590
- hsa-mir-600
- hsa-mir-611
- hsa-mir-619
- hsa-mir-627
- hsa-mir-635
- hsa-mir-641
- hsa-mir-654
- hsa-mir-662
- hsa-mir-769
- hsa-mir-935

microRNA set: Kidney neoplasms
